Organism: Caenorhabditis elegans
Source: Alliance of Genome Resources disease annotations
Evidence codes: IEA electronic annotation

Associated genes (22):
- F25D1.3 (Interleukin-17): marker via orthology, IEA based on Il17f (Rno)
- nhr-253 (Nuclear Hormone Receptor family): implicated via orthology, IEA based on Nr1h4 (Rno)
- pgp-1 (Multidrug resistance protein pgp-1): implicated via orthology, IEA based on ABCB11 (Hsa); IEA based on ABCB4 (Hsa), Abcb4 (Mmu)
- pgp-4 (P-GlycoProtein related): implicated via orthology, IEA based on ABCB11 (Hsa); IEA based on ABCB4 (Hsa), Abcb4 (Mmu)
- nhr-188 (Nuclear Hormone Receptor family): implicated via orthology, IEA based on Nr1h4 (Rno)
- pgp-2 (ABC-type xenobiotic transporter): implicated via orthology, IEA based on ABCB4 (Hsa), Abcb4 (Mmu)
- pgp-5 (P-GlycoProtein related): implicated via orthology, IEA based on ABCB4 (Hsa), Abcb4 (Mmu)
- nhr-189 (Nuclear Hormone Receptor family): implicated via orthology, IEA based on Nr1h4 (Rno)
- nhr-159 (NR LBD domain-containing protein;Nuclear Hormone Receptor family): implicated via orthology, IEA based on Nr1h4 (Rno)
- tat-2 (Phospholipid-transporting ATPase): implicated via orthology, IEA based on ATP8B1 (Hsa); IEA based on Atp8b1 (Mmu)
- pgp-3 (Multidrug resistance protein pgp-3): implicated via orthology, IEA based on ABCB11 (Hsa); IEA based on ABCB4 (Hsa), Abcb4 (Mmu)
- pgp-12 (P-GlycoProtein related): implicated via orthology, IEA based on ABCB11 (Hsa); IEA based on ABCB4 (Hsa), Abcb4 (Mmu)
- C32D5.12 (3-beta hydroxysteroid dehydrogenase/isomerase domain-containing protein): implicated via orthology, IEA based on HSD3B7 (Hsa)
- pgp-9 (P-GlycoProtein related): implicated via orthology, IEA based on ABCB4 (Hsa), Abcb4 (Mmu); IEA based on ABCB11 (Hsa)
- oct-1 (Organic cation transporter 1): marker via orthology, IEA based on Slc22a1 (Rno), Slc22a2 (Rno)
- K02F3.2 (putative calcium-binding mitochondrial carrier K02F3.2): implicated via orthology, IEA based on AGC1 (Sce)
- pgp-8 (P-GlycoProtein related): implicated via orthology, IEA based on ABCB4 (Hsa), Abcb4 (Mmu); IEA based on ABCB11 (Hsa)
- K05F1.6 (Major facilitator superfamily (MFS) profile domain-containing protein): marker via orthology, IEA based on Slc22a1 (Rno), Slc22a2 (Rno)
- pgp-6 (P-GlycoProtein related): implicated via orthology, IEA based on ABCB11 (Hsa); IEA based on ABCB4 (Hsa), Abcb4 (Mmu)
- pgp-14 (P-glycoprotein 14): implicated via orthology, IEA based on ABCB4 (Hsa), Abcb4 (Mmu); IEA based on ABCB11 (Hsa)
- slc-25A18.1 (Mitochondrial glutamate carrier 1): implicated via orthology, IEA based on AGC1 (Sce)
- pgp-7 (P-GlycoProtein related): implicated via orthology, IEA based on ABCB11 (Hsa); IEA based on ABCB4 (Hsa), Abcb4 (Mmu)

Further genes annotated to more specific terms (60):
cpb-2 dgn-2 asp-7 K05C4.5 mrp-1 zmp-3 R06A10.4 sod-2 acn-1 cpb-1 srp-7 F47E1.4 osta-3 zmp-6 zoo-1 nhr-48 cah-3 cah-5 mrp-7 hum-2 cpb-3 F47E1.2 srp-2 nhr-221 cki-2
let-502 C24A3.4 srp-8 osta-2 rsks-1 zfyv-19 abt-2 rho-1 mrp-2 dhcr-7 cat-4 hda-2 tat-3 sta-1 npp-11 K03B8.6 sod-3 Y32F6B.1 erm-1 ZK892.4 dgn-1 lin-12 nhr-166 R04A9.7 daf-12
asp-15 glp-1 zmp-5 cah-6 asp-4 asp-17 vps-33.2 srp-6 zmp-2 rege-1

Disease: intrahepatic cholestasis
A cholestasis characterized by impairment of the bile flow caused by obstruction located in liver.
Identifier: DOID:1852
Synonyms: intrahepatic bile duct obstruction; Intrahepatic Biliary Stases; Intrahepatic Biliary Stasis; intrahepatic cholestases; neonatal intrahepatic cholestasis
Parent terms: is a cholestasis; is a liver disease
Child terms with annotated genes: progressive familial intrahepatic cholestasis (23); intrahepatic cholestasis of pregnancy (13); benign recurrent intrahepatic cholestasis (10); congenital bile acid synthesis defect 4 (2); primary biliary cholangitis (59); Alagille syndrome (2)
